dilated cardiomyopathy 1GG
Homo sapiens, GenCC gene-disease validity submissions

Identifier: MONDO:0013339

Genes (1):
- SDHA (succinate dehydrogenase complex flavoprotein subunit A): limited (autosomal recessive, Ambry Genetics)
